Organism: Homo sapiens
Source: miEAA, GO Annotations indirect mature

microRNAs (39):
hsa-miR-7109-3p hsa-miR-6792-3p hsa-miR-98-5p hsa-miR-216a-5p hsa-miR-130b-5p hsa-miR-6819-3p hsa-miR-3187-3p hsa-miR-7844-5p hsa-miR-4695-3p hsa-miR-548s hsa-miR-6505-5p hsa-miR-627-3p hsa-miR-7150 hsa-miR-194-5p hsa-miR-4753-3p hsa-miR-6817-3p hsa-miR-1207-5p hsa-miR-6787-3p hsa-miR-501-5p hsa-miR-4691-5p hsa-miR-6749-3p hsa-miR-216b-5p hsa-miR-4435 hsa-miR-503-3p hsa-miR-4736
hsa-miR-6877-3p hsa-miR-34a-5p hsa-let-7c-5p hsa-miR-6781-3p hsa-miR-4701-5p hsa-miR-4637 hsa-miR-6809-3p hsa-miR-4763-3p hsa-miR-19a-3p hsa-miR-106a-5p hsa-miR-340-5p hsa-miR-588 hsa-miR-6736-3p hsa-miR-2682-3p

microRNA set: negative regulation of interleukin-18 production (GO:0032701)
